Organism: Homo sapiens
Source: Enrichr library Rummagene signatures
Set type: gene sets mined from supplementary tables of open-access papers
Resource: https://rummagene.com/

Labelled up (704):
CIITA, RHEB, PTP4A1, CDKN2D, SRSF3, DHFR2, PLCXD1, ATL2, PLK1, BRIP1, MCM6, DENND11, NASP, ACAP3, CHAF1A, TSN, NUF2, INTS7, MAP3K2, HIPK2, PCLAF, CARF, MTCL1, KLF9, ZNF207,
NLRP2, OSER1, KAT2B, CCSAP, RCCD1, OGT, TSC22D1, IFNAR1, COQ6, MTPN, FRZB, SHCBP1, CALD1, ARL6IP6, SLBP, KIF5B, KBTBD2, E2F1, KRAS, AOC3, RAB42, PASK, CPNE8, LIPH, SKP2,
MAD2L1, ASXL1, UBL3, ZWINT, ANLN, UNG, TSKU, POLQ, PRKAR1A, MAP2K6, TRIP6, GON7, TIMP1, TREX1, MKI67, NUP43, LARP7, SYNCRIP, FAN1, NOS1, C4A, TULP4, HP1BP3, PHTF1, CENPL,
IRAK1BP1, CDK7, MCM4, CDKN1B, ELP3, EXOG, STAT5B, DNAJB9, MZF1, PTTG1, MUC1, H4C12, PIP5K1B, TRIM26, APEX2, DET1, OPN3, POM121B, ESPL1, TFAP2A, DUSP4, POLD3, FZR1, NUSAP1, GOT1,
UBE2C, MELK, SRD5A1, H4C5, CDC42EP4, NXF1, BBS2, E2F2, PBK, BUB1, CHAF1B, SERPINB3, CCN4, TOPBP1, UBE2T, FANCD2, H4C3, EZH2, SERPINB4, SRSF5, BRCA1, CENPA, VANGL1, PPP1R10, BUB1B,
HAUS5, DKC1, KMT5A, DNAJC3, ZPBP, RRM1, AKAP13, TRIM59, KIF14, CFLAR, MYCBP2, CENATAC, NEIL3, UBQLN2, ODF2, CASP2, BIRC5, PRPS2, OLR1, CYB5R2, KPNA2, DZIP3, BRD8, RAD18, DSCC1,
RBBP8, KDM5B, FEN1, TOB2, RAD51AP1, ATOSA, RCAN1, RAD21, LGALS1, C4B, NDC80, NUDCD2, SAP30, TUBA4A, USP1, BMP2, PSEN1, CDC25A, CDC45, SLC44A2, TIPE1, CENPU, SAP30BP, CTCF, KLHDC9,
RECQL4, PRPSAP1, H4C16, NUDT13, AGFG1, HELLS, NAB1, YWHAH, KANK2, POM121C, TXNRD1, CDC25C, ZC3HC1, MGAT2, ZBTB7A, GAS2L3, VCAM1, RNPS1, MDC1, PTAR1, ARHGEF39, DNAJB6, FADD, E2F8, MET,
CDC42EP1, LTBP3, ADH4, MEGF9, PCF11, TTC14, H2AX, ECT2, NCAPH, ESCO2, TTLL7, ADCK2, VIM, CTNNA1, POM121, RAD51C, CCNF, ME3, TEDC1, HRAS, RASGEF1A, COL7A1, CDC42, KIF23, BARD1,
CTNND1, RPS25, MITF, IQGAP3, KCTD9, PTPN9, FANCI, TOP1, PSRC1, HSPB8, TNPO1, HINT3, TMPO, TTK, PRC1, SMARCD1, TUBD1, RDH11, TNPO2, ABCA7, ENTREP3, FGA, CENPM, DNA2, CRYBA1,
ZNF521, ASIP, SORL1, RAD51, SLC39A10, MRPS18B, VPS72, UBXN11, RNF126, MRPS2, EXOSC9, WWC1, RAB23, CYTH3, KAZALD1, DEXI, H4C11, CDC25B, AFAP1, SLC25A36, VCL, SRSF7, SDC1, SACK1D, MORF4L2,
CDCA3, CFD, TAB2, HELQ, CDC27, SSR3, EBI3, CDH24, HPS4, PRIM2, TACC3, LMNA, ORC1, RAN, SGO2, OSBPL6, ZSCAN5C, YY1, KIF22, LRIF1, RPL27A, H4C14, ABHD10, SKA3, GAS1,
QKI, FLAD1, H4C13, RERE, NDE1, PILRB, PTTG3P, HMGB3, MCM8, UACA, HIF1A, PCCB, MEPCE, KIFC1, ASF1B, PNN, KNSTRN, USP13, CWC15, MND1, STK17B, GSE1, CKAP2, PCDH7, MAPK13,
ZCCHC10, GNB1, AFDN, UNC5CL, PATJ, H4C2, GRK6, ZNF414, HLA-DOA, CDC6, DNAJA1, TCERG1, NUP160, RAB3A, ANP32B, ATAD2, CASP8AP2, CNN2, PANK2, INSR, SPTBN1, DR1, ITPR1, CHEK2, OSGIN2,
BIRC2, TXNDC9, CCNE2, GLI1, PACS1, ALKBH1, CKS2, DCTN6, FAM110A, BTBD3, ANTXR1, NUP37, DNAH11, PLK2, POGLUT2, PAK1IP1, TLE3, IVNS1ABP, C4B_2, TUBB4B, CCNA2, INTS8, LBR, HAUS8, DNAJC6,
SEPHS1, HMGCR, HSD17B11, TAF15, LYAR, GTF3C4, DTL, JADE2, CDC7, CNIH4, TYMS, PHTF2, PPP2CA, H4C8, USP6NL, CIP2A, TONSL, SP1, ZNF281, GABPB2, GPSM2, CTR9, RRM2, CRK, USP16,
KIF11, ZSCAN5A, HSPA8, CBX3, GAS6, IDO1, MBD4, G2E3, NDUFAF6, SSR4, TUBB, CXCL14, MIS18BP1, ZSCAN5B, NSUN3, MNT, SLF2, NCOA3, SLC22A3, KPNB1, ACD, MASTL, TYSND1, INSM1, FOXM1,
CDC20, IFIT2, FBXL20, CDCA5, DMTF1, PKNOX1, SGCD, JMJD1C, H2AC4, RIDA, INSIG2, ARL6IP1, NKTR, HSPA1L, TUBB2A, H4C1, RPL13A, SLC38A2, GATA2, NCOA5, TICAM2, TTF2, RGS3, PLIN3, SNUPN,
VPS25, HOXB6, DHFR, JPT1, H4C6, MTCL2, MRPL19, TMCO4, NNMT, AGPAT3, ILF2, BIVM, ATF7IP, ANKRD10, AP3D1, PSMD11, ARHGDIB, KLHL23, CD24, TRIP13, CADM1, STIL, ADGRG6, CALM2, CSGALNACT1,
FYN, MLLT6, G3BP1, SMC4, LNPEP, ARHGAP8, H2AC25, TPX2, NUP35, CAPN7, LRRC17, UHRF1, CCDC14, PYM1, TOP2A, RANGAP1, HMMR, TFF3, DHX8, WSB1, H2AC8, PIMREG, ABCC1, CLMP, NR3C1,
DONSON, RUMY4, AURKB, NMB, MAN1A2, LUC7L3, NFIA, C6, SHC1, BTNL9, FANCG, ZNF593, TMEM138, LMO4, RBM39, B4GALT1, SLC17A2, CENPQ, KIAA0586, RUMY3, CNTROB, LPP, DCAF7, THRAP3, KCTD2,
GMNN, VMP1, NT5DC1, ARMC1, KIF2C, FXR1, NACA, TRA2A, CERS6, BUB3, H1-0, NFIC, HMG20B, H4C9, SRSF10, VTA1, CENPF, ANP32E, ADAMTS1, CASC3, CCNB2, RFC2, DIS3, CIT, ACYP1,
GDF15, ZMYM1, HSPA13, CDCA2, CASP3, KATNA1, PTTG2, ABCA5, ARL4A, HLA-DRA, CEP55, KCNC4, RSRP1, RHOBTB3, CYTH2, DYNLL1, IFIT1, IFIT1B, ZRANB2, RNPC3, CLSPN, MED31, RUNX1, NRDC, UBE2S,
BAIAP2, SINHCAF, ZMYND19, RAD54L, DLGAP5, SFPQ, AP4B1, SRF, ORC3, CCND1, KIF20B, RNF141, NEK2, H4C4, WIPF2, ABCC2, SUCLG2, TOP3A, PPP6R3, NLRP7, NIPBL, MID1, VEGFC, STAT1, ADAM22,
FRS2, UBR7, GSPT1, OIT3, HCFC1, CKS1B, RHPN1, MNX1, PDGFA, SHTN1, REEP1, SAXO6, DSP, SAPCD2, EXO1, NUCKS1, AURKA, POC1A, AP3M2, CDC16, PCNA, TMCC1, CDKN2C, PWP1, FANCA,
CDCA7, DYNC1LI2, ANKRD40, EIF4EBP2, TROAP, KDM4A, CCNL1, MTURN, GTSE1, ZNF217, PIK3CD, RRP1, RUMY1, TRIM45, EFHC1, GTPBP4, USP53, DEPDC1, AKIRIN2, SV2B, RFC4, CDKN3, CDK20, MSH2, GINS2,
SMARCB1, GRPEL1, SH3GL2, CDCA8, AMD1, ADCY6, TAF9, CREBZF, ZFX, NFE2L2, NCAPD3, SPAG5, CDKL5, ABCC5, PCED1A, DNAJB4, CENPE, SEC62, RUMY2, TSG101, ZNF367, PKMYT1, HMGB2, TOMM34, ATXN1L,
DNAJB1, RPA2, TUBA1A, ZSCAN5DP, LARP1, KATNBL1, ZNF24, ARHGAP19, CDR2, DMXL2, KMO, SLC25A27, MATN2, FEM1B, CEP44, UBE2D3, KMT5B, VPS37C, NPAT, H4C15, MCM5, E2F5, MBOAT1, GCLM, ZNHIT2,
SMTN, BCLAF1, CKAP5, KLF6

Set: PMC2263127-pone.0001816.s002.xls-Terms With Genes Cell Cycle up-Title
Study: PMC2263127
